# guanine nucleotide transport

Organism: Aspergillus nidulans FGSC A4
Source: Gene Ontology annotations
Aspect: biological process
Evidence codes: IEA electronic annotation

The directed movement of guanine nucleotides, GTP, GDP, and/or GMP, into, out of or within a cell, or between cells, by means of some agent such as a transporter or pore.

Genes annotated directly (1):
- ANIA_05132 (putative mitochondrial GTP/GDP transporter Ggc1): involved in, IEA

Identifier: GO:0001408
Parent terms: is a purine nucleotide transport
Child terms with annotated genes: guanine nucleotide transmembrane transport (1)
